# liver hypoplasia

Organism: Mus musculus
Source: Mouse Genome Informatics, Mammalian Phenotype annotations of single-gene genotypes

decrease in the number of normal cells in normal arrangement in the liver, typically resulting in decreased size

Genes whose perturbation gives this phenotype (61):
- Arf6 (ARF GTPase 6): Arf6<tm1Yaka>/Arf6<tm1Yaka> PMID:16880525
- Arhgap1 (Rho GTPase activating protein 1): Arhgap1<tm1Yizh>/Arhgap1<tm1Yizh> PMID:16157885; Arhgap1<tm1Yizh>/Arhgap1<tm1Yizh> PMID:17227869
- Arid3a (AT-rich interaction domain 3A): Arid3a<tm1Pwt>/Arid3a<tm1Pwt> PMID:21199920
- Arih2 (ariadne RBR E3 ubiquitin protein ligase 2): Arih2<tm1Mak>/Arih2<tm1Mak> PMID:23179078
- Atp11a (ATPase, class VI, type 11A): Atp11a<tm1a(KOMP)Wtsi>/Atp11a<tm1a(KOMP)Wtsi>
- Bag1 (BCL2-associated athanogene 1): Bag1<tm1Msd>/Bag1<tm1Msd> PMID:15560850
- Ccdc134 (coiled-coil domain containing 134): Ccdc134<tm1.2Jhua>/Ccdc134<tm1.2Jhua> PMID:29115376
- Cdh5 (cadherin 5): Cdh5<tm3(Cdh5/Ctnna1)Dvst>/Cdh5<tm3(Cdh5/Ctnna1)Dvst> PMID:24567373
- Cdk5rap3 (CDK5 regulatory subunit associated protein 3): Cdk5rap3<tm1b(EUCOMM)Hmgu>/Cdk5rap3<tm1b(EUCOMM)Hmgu> PMID:30635284
- Cthrc1 (collagen triple helix repeat containing 1): Cthrc1<tm1Vli>/Cthrc1<tm1Vli> PMID:23056600
- Ddrgk1 (DDRGK domain containing 1): Ddrgk1<tm1b(EUCOMM)Hmgu>/Ddrgk1<tm1b(EUCOMM)Hmgu> PMID:26544067
- Dhfr (dihydrofolate reductase): Dhfr<orana>/Dhfr<orana> PMID:26830229
- Eif6 (eukaryotic translation initiation factor 6): Eif6<tm1Sbif>/Eif6<+> PMID:18784653
- Epor (erythropoietin receptor): Epor<tm1Lizon>/Epor<tm1Lizon> PMID:8799165
- Ern1 (endoplasmic reticulum to nucleus signalling 1): Ern1<tm1Rjk>/Ern1<tm1Rjk> PMID:15690081
- Gata1 (GATA binding protein 1): Gata1<tm7Sho>/Gata1<tm7Sho> PMID:15895080; Gata1<tm7Sho>/Y PMID:15895080; Gata1<tm8.2Sho>/Y PMID:15895080; 1 more
- Greb1l (growth regulation by estrogen in breast cancer-like): Greb1l<em1Cjea>/Greb1l<em1Cjea> PMID:29100091
- Hbb-b1 (hemoglobin, beta adult major chain): Hbb-b1<MommeD7>/Hbb-b1<MommeD7> PMID:23040355; Hbb-b1<Rbc13>/Hbb-b1<Rbc13> PMID:23040355
- Hgf (hepatocyte growth factor): Hgf<tm1Cbm>/Hgf<tm1Cbm> PMID:7854452
- Hlx (H2.0-like homeobox): Hlx<tm1Rph>/Hlx<tm1Rph> PMID:8557196
- Ikzf1 (IKAROS family zinc finger 1): Ikzf1<plstc>/Ikzf1<plstc> PMID:12871645; Ikzf1<plstc>/Ikzf1<+> PMID:12871645
- Ing5 (inhibitor of growth family, member 5): Ing5<tm1.1Avo>/Ing5<tm1.1Avo> PMID:37275850
- Jarid2 (jumonji and AT-rich interaction domain containing 2): Jarid2<jumonji>/Jarid2<jumonji> PMID:9376320
- Kat6a (K(lysine) acetyltransferase 6A): Kat6a<tm1Iki>/Kat6a<tm1Iki> PMID:16702405
- Kitl (kit ligand): Kitl<tm1.1Sjm>/Kitl<+> PMID:22281595; Kitl<tm1.1Sjm>/Kitl<tm1.1Sjm> PMID:22281595
- Kmt2a (lysine (K)-specific methyltransferase 2A): Kmt2a<tm1.1Mlc>/Kmt2a<tm1.1Mlc> PMID:21670200
- Kras (Kras proto-oncogene, GTPase): Kras<tm1Tyj>/Kras<tm1Tyj> PMID:9334313
- Lhx2 (LIM homeobox protein 2): Lhx2<tm1Dra>/Lhx2<tm1Dra> PMID:9247336
- Lig1 (ligase I, DNA, ATP-dependent): Lig1<tm1Dwm>/Lig1<tm1Dwm> PMID:8696349
- Lsr (lipolysis stimulated lipoprotein receptor): Lsr<tm1Mdar>/Lsr<tm1Mdar> PMID:15265030
- Mbtd1 (mbt domain containing 1): Mbtd1<tm1Homy>/Mbtd1<tm1Homy> PMID:21252303
- Meis1 (Meis homeobox 1): Meis1<tm1Mtor>/Meis1<tm1Mtor> PMID:15882575
- Mycn (Mycn proto-oncogene, bHLH transcription factor): Mycn<tm1Fwa>/Mycn<tm1Fwa> PMID:9520320
- Nf1 (neurofibromin 1): Nf1<tm1Fcr>/Nf1<tm1Fcr> PMID:7926784
- Pbx1 (pre B cell leukemia homeobox 1): Pbx1<tm1Mlc>/Pbx1<tm1Mlc> PMID:11566859; Pbx1<em1Dunw>/Pbx1<em1Dunw> PMID:31625560
- Pogz (pogo transposable element with ZNF domain): Pogz<tm1.2Jrk>/Pogz<tm1.2Jrk> PMID:29898395
- Raf1 (Raf1 proto-oncogene, serine/threonine kinase): Raf1<tm1Bacc>/Raf1<tm1Bacc> PMID:11296228; Raf1<tm1Ulb>/Raf1<tm1Ulb> PMID:11296227
- Rb1 (RB transcriptional corepressor 1): Rb1<tm1Tyj>/Rb1<tm1Tyj> PMID:12529408
- Rdh10 (retinol dehydrogenase 10 (all-trans)): Rdh10<tm1.1Ics>/Rdh10<tm1.1Ics> PMID:21930923; Rdh10<tm2Ics>/Rdh10<tm2Ics> PMID:21930923
- Rela (Rela proto-oncogene, NFKB subunit): Rela<tm2.1Gho>/Rela<tm2.1Gho> PMID:20713516
- Rnaseh2b (ribonuclease H2, subunit B): Rnaseh2b<tm1a(EUCOMM)Wtsi>/Rnaseh2b<tm1a(EUCOMM)Wtsi> PMID:22802351
- Rpl5 (ribosomal protein L5): Rpl5<Skax23-Jus>/Rpl5<+> PMID:34464976
- Rps27l (ribosomal protein S27-like): Rps27l<Gt(IST11658B7)Tigm>/Rps27l<Gt(IST11658B7)Tigm> PMID:25144937
- Runx2 (runt related transcription factor 2): Runx2<tm1Kish>/Runx2<tm1Kish> PMID:10049712
- Sh3pxd2a (SH3 and PX domains 2A): Sh3pxd2a<tm1b(EUCOMM)Wtsi>/Sh3pxd2a<tm1b(EUCOMM)Wtsi>
- Slc20a1 (solute carrier family 20, member 1): Slc20a1<tm1Lbek>/Slc20a1<tm1.2Lbek> PMID:20161774; Slc20a1<tm1.2Lbek>/Slc20a1<tm1.2Lbek> PMID:20161774
- Socs3 (suppressor of cytokine signaling 3): Socs3<tm1Wsa>/Socs3<tm1Wsa> PMID:11481489
- Sox17 (SRY (sex determining region Y)-box 17): Sox17<tm1Sjm>/Sox17<tm1Sjm> PMID:17655922
- Sp3 (trans-acting transcription factor 3): Sp3<tm1Sus>/Sp3<tm1Sus> PMID:12676787
- Spen (spen family transcription repressor): Spen<tm1Hon>/Spen<tm1Hon> PMID:12594956
- Sptbn1 (spectrin beta, non-erythrocytic 1): Sptbn1<tm1Mish>/Sptbn1<tm1Mish> PMID:12543979
- Tacc3 (transforming, acidic coiled-coil containing protein 3): Tacc3<tm1Jni>/Tacc3<tm1Jni> PMID:11847113
- Tcea1 (transcription elongation factor A (SII) 1): Tcea1<tm1Skmz>/Tcea1<tm1Skmz> PMID:16581793
- Tnip1 (TNFAIP3 interacting protein 1): Tnip1<tm1.1Ama>/Tnip1<tm1.1Ama> PMID:19060883
- Trp53 (transformation related protein 53): Trp53<tm1Ldo>/Trp53<+> PMID:11780111
- Tsc1 (TSC complex subunit 1): Tsc1<tm1.1Djk>/Tsc1<tm1.1Djk> PMID:11875047; Tsc1<tm1Hin>/Tsc1<tm1Hin> PMID:11438694
- Tsc2 (TSC complex subunit 2): Tsc2<tm1Djk>/Tsc2<tm1Djk> PMID:10491404; Tsc2<tm2.2Djk>/Tsc2<tm2.2Djk> PMID:19357198
- Ttc7 (tetratricopeptide repeat domain 7): Ttc7<fsn-Jic>/Ttc7<fsn-Jic> PMID:16093647
- Wt1 (WT1 transcription factor): Wt1<tm1Mlh>/Wt1<tm1Mlh> PMID:18040647
- Xbp1 (X-box binding protein 1): Xbp1<tm1Glm>/Xbp1<tm1Glm> PMID:10652269
- Ybx1 (Y box protein 1): Ybx1<tm1Ley>/Ybx1<tm1Ley> PMID:15899865

Identifier: MP:0000600
Synonyms: hypoplastic liver
Parent terms: is a small liver
